Organism: Bos taurus
Source: Gene Ontology annotations
Aspect: molecular function
Evidence codes: IBA biological aspect of ancestor; IEA electronic annotation; ISS sequence or structural similarity

Genes annotated directly (4):
- AKAP5 (A-kinase anchoring protein 5): enables, IEA; IBA
- CAMK2A (calcium/calmodulin dependent protein kinase II alpha): enables, IEA
- RASGRF1 (Ras protein specific guanine nucleotide releasing factor 1): enables, IEA
- SYNDIG1 (synapse differentiation inducing 1): enables, ISS; IEA

Further genes annotated to more specific terms (14):
- CDK5 (cyclin dependent kinase 5)
- CDK5R1 (cyclin dependent kinase 5 regulatory subunit 1)
- DLG4 (discs large MAGUK scaffold protein 4)
- HOMER1 (homer scaffold protein 1)
- HOMER2 (homer scaffold protein 2)
- HOMER3 (homer scaffold protein 3)
- MAP1A (microtubule associated protein 1A)
- NEDD4 (NEDD4 E3 ubiquitin protein ligase)
- NETO1 (neuropilin and tolloid like 1)
- NETO2 (neuropilin and tolloid like 2)
- NHERF1 (NHERF family PDZ scaffold protein 1)
- SHANK1 (SH3 and multiple ankyrin repeat domains 1)
- SHISA6 (shisa family member 6)
- VASP (vasodilator stimulated phosphoprotein)

GO term: glutamate receptor binding
Binding to a glutamate receptor.
Identifier: GO:0035254
Parent terms: is a signaling receptor binding
Child terms with annotated genes: ionotropic glutamate receptor binding (9); G protein-coupled glutamate receptor binding (5)
